Transcription factor: ZNF423 (zinc finger protein 423)
Species: Homo sapiens
Database: ChEA3 tissue library, lymphatic
Content: genes co-expressed with the factor in samples of this tissue

Co-expressed genes (300):
SEPTIN5, ZFPM2, ADGRA2, RUNX1T1, PAM, PALM, SGIP1, ITSN1, RBFOX2, ANK2, RHOJ, EFNB2, ECSCR, CD34, DYNC1I1, SH3D19, GNA14, ARMCX1, SNCG, RADIL, EML1, ARHGEF37, AMOTL2, LEPR, MPDZ,
ARPIN, PRTFDC1, PDGFC, TCF7L1, HOXD8, MSRB3, CCDC149, CGNL1, NFIA, FAXDC2, GALNT15, ZBTB47, PALMD, COLEC12, CYBRD1, NUDT4, HOXD9, ELN, SMAD9, FERMT2, TCEAL9, THRA, GPRC5B, LDB2, PCDHB7,
DCLK1, OLFML3, MYO1D, PDE1A, DPYSL3, CPNE2, GLRB, CDKN1C, FBXL7, LRP5, LRCH2, EPB41L2, PCDHGB7, FAM13C, FKBP9, ADAMTSL1, LHFPL6, ERG, FHL1, NFIX, TWSG1, SEPTIN10, FKBP7, GJA4, EMCN,
ZNF521, C1orf198, JCAD, ZFYVE21, ME3, WWTR1, MEOX2, PDZRN3, CACHD1, CRTAC1, LRIG3, FSTL1, MYZAP, PHLDB2, NDRG4, PGM5, KIF13A, AC013461.1, TEAD2, EBF2, PDLIM5, CHRDL1, PRRG1, FEZ2, EFEMP2,
FOXP2, CNTNAP3B, TMEM255B, SCNN1B, PARVA, PTK2, FBLN1, EPAS1, CALD1, TBX18, CRIP2, TMEM252, SMTN, BCL6B, NXN, CARD10, CAV2, PROX1, LYPD6, NRN1, GUCY1A1, SPOCK1, GSTM5, CD9, DLC1,
SGCD, NFIB, MITF, RAMP2, VIT, ADAM33, KLHL4, PARD3B, FABP4, DOCK6, BCAM, TRIP10, PARD6G, YBX3, ADGRL3, UACA, STK38L, MYLKP1, DZIP1, RCAN2, NACAD, RAPGEF4, SOX7, MBNL2, TEK,
CTHRC1, BMPR2, OSBPL1A, NBL1, RAB2A, ROBO3, PACSIN3, MID1, CCDC102B, DDR2, CRTAP, LAMB2, PCGF2, PCDH18, BMP6, PARD3, CLU, RP11-382A20.3, ADCY5, SCARA3, ANKRD50, TJP1, DTNA, FAM149A, CYFIP1,
LGI4, RAB23, COX7A1, ID3, PCYOX1, CORO2B, AC009336.19, EPHA3, HEPH, SGCE, SOX13, IRAG1, LATS2, ABCA8, ADCY4, PDE5A, KLHL13, FGF7, FLRT2, PPIC, ZFHX4, TGFBR2, CDH13, BST1, PLPP3,
STARD8, HOXD10, ISLR, CTNNAL1, NPR1, GNG12, PDGFD, ADGRA3, SOCS6, FILIP1L, CTDSPL, RIN2, LEPROT, KCTD12, ANGPTL2, CFL2, CPQ, TGFB1I1, BCL2L2, RAMP3, TPM1, VKORC1L1, TGFB2, PCDHGA2, CAMSAP2,
MFAP2, SORBS3, CNN3, NRG3, LRP6, RASSF10, SESTD1, KIF1C, NID1, ANKS1A, PLCXD3, VWFP1, STS, FMOD, CYYR1, PRKAA2, CTSF, DOCK1, ARHGEF17, PDLIM3, SFRP1, ANO1, BMX, CPXM2, ARHGAP21,
AOC3, RAB3IL1, FGD5, TCEAL4, OGN, SEMA6A, CNRIP1, PTTG1IP, KIF26A, SHB, CAP2, SETD3, TMEM47, VAT1, KHDRBS3, GGTA1P, REEP1, XG, CASKIN2, TDRD10, PTPN21, ENAH, DEPP1, RIPPLY2, ITGBL1,
GPIHBP1, EDIL3, UNC5B, ALDH1A1, ARHGEF10, ARAP3, MYOZ1, SGCG, SLC30A3, ASPH, SLIT3, QKI, PKD2, BMP4, SPNS2, SPRY2, TUSC1, TGFA, NDN, TJP2, PXDC1, TM4SF1, PKIG, DAB2IP, MYL4
